Organism: Homo sapiens
Source: Enrichr library Rummagene kinases
Set type: gene sets mined from supplementary tables of open-access papers
Resource: https://rummagene.com/

Genes (10):
SUGP2, LENG1, ACP7, MAST1, NFIX, FARSA, SLC25A42, DAND5, DEDD2, EGLN2

Set: PMC10361959-41419 2023 5985 MOESM1 ESM.pdf-768-MAST1 MAST1
Study: PMC10361959
